Organism: Homo sapiens
Source: Harmonizome dataset DisGeNET Gene-Disease Associations
Set type: disease
Association: gene-disease associations curated from genetic association studies
Measurement: genetic association by data aggregation from genome-wide association and other genetic association studies

Genes (7):
ABCA4 ETV5 GUCA1A GUCY2D NGF PLXNA2 PRPH2

Gene list: Full Thickness Hole Of Macula Lutea
Link: https://www.disgenet.org/browser/0/1/0/C2733564
